Organism: Mus musculus
Source: TFLink, small-scale evidence

Targets (20):
- Amh (anti-Mullerian hormone): inferred by curator [TRED]; PMID 17202159
- Areg (amphiregulin): inferred by curator [TRED]; PMID 17202159
- Bcl2 (B cell leukemia/lymphoma 2): inferred by curator [TRED]; PMID 17202159
- Cat (catalase): inferred by curator [TRED]; PMID 17202159
- Csf1 (colony stimulating factor 1 (macrophage)): inferred by curator [TRED]; PMID 17202159
- Egr1 (early growth response 1): inferred by curator [TRED]; PMID 17202159
- Glyat (glycine-N-acyltransferase): inferred by curator [TRED]; PMID 17202159
- Igf2 (insulin-like growth factor 2): inferred by curator [TRED]; PMID 17202159
- Il2rb (interleukin 2 receptor, beta chain): inferred by curator [TRED]; PMID 17202159
- Mip (major intrinsic protein of lens fiber): inferred by curator [TRED]; PMID 17202159
- Nr0b1 (nuclear receptor subfamily 0, group B, member 1): inferred by curator [TRED]; PMID 17202159
- Nr5a1 (nuclear receptor subfamily 5, group A, member 1): inferred by curator [TRED]; PMID 17202159
- Nup210 (nucleoporin 210): inferred by curator [TRED]; PMID 17202159
- Pax2 (paired box 2): inferred by curator [TRED]; PMID 17202159
- Podxl (podocalyxin-like): inferred by curator [TRED]; PMID 17202159
- Sdc1 (syndecan 1): inferred by curator [TRED]; PMID 17202159
- Slc22a6 (solute carrier family 22 (organic anion transporter), member 6): inferred by curator [TRED]; PMID 17202159
- Slc22a8 (solute carrier family 22 (organic anion transporter), member 8): inferred by curator [TRED]; PMID 17202159
- Spry1 (sprouty RTK signaling antagonist 1): inferred by curator [TRED]; PMID 17202159
- Trpv6 (transient receptor potential cation channel, subfamily V, member 6): inferred by curator [TRED]; PMID 17202159

Transcription factor: -
